# triglyceride biosynthetic process (GO:0019432)

Organism: Caenorhabditis elegans
Source: WormEnrichr library Coexpression Predicted GO Biological Process 2018
Set type: genes predicted for the term from their co-expression with genes already linked to it

Genes (133):
- aagr-1 (P-type domain-containing protein)
- aagr-2 (P-type domain-containing protein)
- abhd-3.1 (AB hydrolase-1 domain-containing protein)
- abt-4 (ABC transporter domain-containing protein)
- ace-2 (Carboxylic ester hydrolase)
- acly-1 (putative ATP-citrate synthase)
- acs-1 (Medium-chain acyl-CoA ligase ACSF2, mitochondrial)
- adt-2 (A disintegrin and metalloproteinase with thrombospondin motifs adt-2;Peptidase M12B domain-containing protein)
- aex-1 (C2 domain-containing protein aex-1)
- alh-8 (putative methylmalonate-semialdehyde/malonate-semialdehyde dehydrogenase)
- asm-2 (Sphingomyelin phosphodiesterase 2)
- asp-2 (Peptidase A1 domain-containing protein)
- asp-3 (Aspartic protease 3)
- asp-5 (Peptidase A1 domain-containing protein)
- asp-6 (Aspartic protease 6)
- B0303.11 (Solute carrier family 12 protein B0303.11)
- bas-1 (Aromatic-L-amino-acid decarboxylase)
- bcat-1 (Branched-chain-amino-acid aminotransferase, cytosolic)
- bckd-1B (2-oxoisovalerate dehydrogenase subunit beta, mitochondrial)
- camt-1 (Calmodulin-binding transcription activator homolog 1)
- catp-7 (Cation-transporting ATPase)
- clp-1 (Calpain clp-1)
- col-42 (Nematode cuticle collagen N-terminal domain-containing protein)
- copb-1 (Coatomer subunit beta)
- copg-1 (Coatomer subunit gamma;putative coatomer subunit gamma)
- cpl-1 (Cathepsin L-like)
- cpna-1 (Copine family protein 1)
- csq-1 (Calsequestrin)
- D2030.2 (ATP-dependent Clp protease ATP-binding subunit clpX-like, mitochondrial)
- eat-6 (Sodium/potassium-transporting ATPase subunit alpha)
- eelo-2 (Peptidase M3A/M3B catalytic domain-containing protein)
- egl-10 (Regulator of G-protein signaling egl-10)
- egl-4 (cGMP-dependent protein kinase;cGMP-dependent protein kinase egl-4)
- egl-8 (1-phosphatidylinositol 4,5-bisphosphate phosphodiesterase;1-phosphatidylinositol 4,5-bisphosphate phosphodiesterase beta egl-8;Phosphoinositide phospholipase C)
- elo-1 (Long chain fatty acid elongase 1)
- emb-8 (NADPH--cytochrome P450 reductase)
- epg-5 (Ectopic P granules protein 5)
- ets-4 (Transcription factor ets-4)
- F21D12.3 (Amino acid transporter transmembrane domain-containing protein)
- F26A3.4 (Protein-tyrosine-phosphatase)
- fat-2 (Delta(12) fatty acid desaturase fat-2;Fatty acid desaturase)
- fat-4 (Delta(5) fatty acid desaturase fat-4)
- fat-6 (Delta(9)-fatty-acid desaturase fat-6)
- fbl-1 (Fibulin-1)
- fbxl-1 (F-box/LRR-repeat protein fbxl-1)
- fshr-1 (G-protein coupled receptors family 1 profile domain-containing protein)
- gba-1 (Putative glucosylceramidase 1)
- gcp-2.1 (Glutamate carboxypeptidase 2 homolog)
- gcy-12 (Receptor-type guanylate cyclase gcy-12)
- gcy-28 (Receptor-type guanylate cyclase gcy-28)
- glna-1 (glutaminase)
- glo-4 (X-linked retinitis pigmentosa GTPase regulator homolog)
- gob-1 (Trehalose-phosphatase)
- gon-2 (LSDAT_euk domain-containing protein;Transient receptor potential channel)
- got-1.2 (Aspartate aminotransferase, cytoplasmic)
- gpd-2 (Glyceraldehyde-3-phosphate dehydrogenase 2)
- gpd-3 (Glyceraldehyde-3-phosphate dehydrogenase 3)
- gsy-1 (Glycogen)
- gta-1 (putative 4-aminobutyrate aminotransferase, mitochondrial)
- hif-1 (Hypoxia-inducible factor 1;PAS domain-containing protein)
- hpd-1 (4-hydroxyphenylpyruvate dioxygenase)
- hphd-1 (Hydroxyacid-oxoacid transhydrogenase, mitochondrial)
- hxk-2 (Phosphotransferase)
- ipla-1 (Intracellular phospholipase A1)
- itr-1 (Inositol 1,4,5-trisphosphate receptor itr-1)
- K02F3.2 (putative calcium-binding mitochondrial carrier K02F3.2)
- K07E3.4 (formate--tetrahydrofolate ligase)
- K12H4.7 (Putative serine protease K12H4.7)
- kat-1 (Acetyl-CoA acetyltransferase homolog, mitochondrial)
- kcc-1 (K+/Cl-Cotransporter;Solute carrier family 12 member 6)
- kcc-2 (K+/Cl-Cotransporter)
- klf-1 (Kruppel-like factor 1)
- lev-11 (Levamisole resistant protein 11;Tropomyosin;Tropomyosin isoforms a/b/d/f;Tropomyosin isoforms c/e)
- lfe-2 (Inositol-trisphosphate 3-kinase homolog)
- ltah-1.2 (Peptidase M1 leukotriene A4 hydrolase/aminopeptidase C-terminal domain-containing protein)
- mak-1 (MAP kinase-activated protein kinase mak-1)
- mca-3 (Calcium-transporting ATPase)
- mdh-1 (Malate dehydrogenase, cytoplasmic)
- mef-2 (MEF2 transcription factor homolog)
- men-1 (Malic enzyme)
- mgl-2 (G-protein coupled receptors family 3 profile domain-containing protein)
- mnk-1 (MAP kinase-interacting serine/threonine-protein kinase mnk-1)
- ncr-1 (NPC intracellular cholesterol transporter 1 homolog 1)
- nep-2 (Neprilysin-2)
- nhr-80 (Nuclear hormone receptor family member nhr-80)
- nhx-8 (Sodium/hydrogen exchanger)
- nkb-1 (Sodium/potassium-transporting ATPase subunit beta-1)
- nuo-5 (NADH-ubiquinone oxidoreductase 75 kDa subunit, mitochondrial)
- nxf-1 (Nuclear RNA export factor 1)
- oatr-1 (putative ornithine aminotransferase, mitochondrial)
- pcp-1 (Putative serine protease pcp-1)
- pde-2 (putative 3',5'-cyclic phosphodiesterase pde-2)
- pde-6 (Phosphodiesterase;putative 3',5'-cyclic phosphodiesterase pde-6)
- pgm-1 (phosphoglucomutase (alpha-D-glucose-1,6-bisphosphate-dependent))
- pgp-11 (P-GlycoProtein related)
- pgp-3 (Multidrug resistance protein pgp-3)
- pitr-1 (Phosphate transporter)
- pmt-1 (Phosphoethanolamine N-methyltransferase 1)
- pmt-2 (Phosphoethanolamine N-methyltransferase 2)
- pod-2 (acetyl-CoA carboxylase;biotin carboxylase)
- ppm-2 (putative protein phosphatase 2C T23F11.1)
- prdh-1 (Proline dehydrogenase 1, mitochondrial)
- prk-1 (Serine/threonine-protein kinase 1)
- R07E3.1 (Papain family cysteine protease;Pept_C1 domain-containing protein)
- R08F11.1 (Glycosyl-hydrolase family 116 catalytic region domain-containing protein;Non-lysosomal glucosylceramidase)
- R11F4.1 (putative glycerol kinase)
- rabx-5 (Rab5 GDP/GTP exchange factor)
- rack-1 (Small ribosomal subunit protein RACK1)
- saeg-1 (Suppressor of activated egl-4 protein 1)
- sec-23 (Protein transport protein SEC23)
- sma-10 (Leucine-rich repeats and immunoglobulin-like domains protein sma-10)
- smp-2 (Sema domain-containing protein)
- snf-3 (Sodium- and chloride-dependent betaine transporter)
- spl-1 (Sphingosine-1-phosphate lyase)
- spl-3 (sphinganine-1-phosphate aldolase)
- sptl-1 (Serine palmitoyltransferase 1)
- srdh-1 (L-serine deaminase)
- sulp-7 (SLC26A/SulP transporter domain-containing protein;STAS domain-containing protein)
- swt-1 (Sugar transporter SWEET1)
- T04A8.7 (1,4-alpha-glucan branching enzyme)
- tax-6 (Serine/threonine-protein phosphatase 2B catalytic subunit)
- tbc-14 (TBC1 domain family member 15)
- tpi-1 (Triosephosphate isomerase)
- trak-1 (HAP1 N-terminal domain-containing protein)
- trpp-8 (Trafficking protein particle complex subunit 8)
- vha-6 (V-type proton ATPase 116 kDa subunit a 3)
- wars-1 (Tryptophan--tRNA ligase, cytoplasmic)
- Y32F6A.4 (Amino acid transporter transmembrane domain-containing protein)
- Y47G6A.5 (Tyrosine-protein kinase)
- Y51A2D.13 (PLD phosphodiesterase domain-containing protein)
- Y70G10A.3 (Solute carrier organic anion transporter family member)
- Y7A5A.1 (Delta(24)-sterol reductase)
- Y92H12A.2 (E3 ubiquitin-protein ligase;HECT-type E3 ubiquitin transferase)
